Disease: infantile cerebral and cerebellar atrophy with postnatal progressive microcephaly
Species: Xenopus tropicalis
Database: Alliance of Genome Resources disease annotations
Description: A brain disease characterized by cerebral and cerebellar atrophy, postnatal progressive microcephaly and intellectual disability that has material basis in homozygous or compound heterozygous mutation in MED17 on 11q21.
Identifier: DOID:0111262
Synonyms: MED17-RELATED CONDITION; postnatal progressive microcephaly, seizures, and brain atrophy; postnatal progressive microcephaly with seizures and brain atrophy
Parent terms: is a autosomal recessive disease; is a microcephaly; is a visual epilepsy; is a Atrophy; is a brain disease
Evidence codes: IEA electronic annotation

Associated genes (1):
- med17 (mediator complex subunit 17): implicated via orthology, IEA based on MED17 (Hsa)
